Organism: Xenopus laevis
Source: Gene Ontology annotations
Aspect: molecular function
Evidence codes: IEA electronic annotation

Genes annotated directly (1):
- arsg.L (arylsulfatase G L homeolog): enables, IEA

GO term: N-sulfoglucosamine-3-sulfatase activity
Catalysis of the hydrolysis of the 3-sulfate groups of the N-sulfo-D-glucosamine 3-O-sulfate units of heparin.
Identifier: GO:0033889
Parent terms: is a sulfuric ester hydrolase activity
